protein farnesylation (GO:0018343)
Mus musculus, miEAA, GO Annotations indirect mature

microRNAs (7):
- mmu-miR-335-3p
- mmu-miR-3473d
- mmu-miR-690
- mmu-miR-345-5p
- mmu-miR-674-5p
- mmu-miR-129-5p
- mmu-miR-7b-5p
